Disease: geleophysic dysplasia 2
Species: Mus musculus
Database: Alliance of Genome Resources disease annotations
Description: A geleophysic dysplasia that has material basis in heterozygous mutation in exon 41 or 42 of the FBN1 gene on chromosome 15q21.1.
Identifier: DOID:0111726
Synonyms: GPHYSD2
Parent terms: is a autosomal dominant disease; is a geleophysic dysplasia
Evidence codes: IEA electronic annotation

Associated genes (1):
- Fbn1 (fibrillin 1): implicated via orthology, IEA based on FBN1 (Hsa)
